mitochondrial inner membrane
Candida albicans SC5314, Gene Ontology annotations

The inner, i.e. lumen-facing, lipid bilayer of the mitochondrial envelope. It is highly folded to form cristae.

Identifier: GO:0005743
Synonyms: inner mitochondrial membrane; inner mitochondrion membrane; mitochondrion inner membrane
Parent terms: is a organelle inner membrane; is a mitochondrial membrane
Child terms with annotated genes: mitochondrial crista junction (3); inner mitochondrial membrane protein complex (23)
Aspect: cellular component
Evidence codes: IBA biological aspect of ancestor; IEA electronic annotation; ISS sequence or structural similarity; NAS non-traceable author statement

Genes annotated directly (3):
- AOX1 (Aox1p): located in, ISS PMID:10383980
- URA1 (dihydroorotate dehydrogenase): located in, NAS PMID:16774642 | is active in, IBA
- YIM1 (Yim1p): located in, NAS PMID:15273122

Genes annotated directly: located in, IEA (5):
- CAALFM_C203460CA (uncharacterized protein)
- CAALFM_C206260WA (uncharacterized protein)
- CAALFM_C403750CA (uncharacterized protein)
- COX2 (cytochrome oxidase subunit 2)
- RIP1 (ubiquinol--cytochrome-c reductase catalytic subunit)

Genes annotated directly: located in, IEA | is active in, IBA (4):
CAALFM_CR08610WA CAALFM_CR10600CA PRP13 CAALFM_CR10420WA

Genes annotated directly: is active in, IBA (56):
AGC1, ATM1, ATP3, ATP4, ATP7, C3_03130C_A, CAALFM_C102490CA, CAALFM_C102960CA, CAALFM_C109470CA, CAALFM_C206520CA, CAALFM_C206750CA, CAALFM_C208690CA, CAALFM_C209590CA, CAALFM_C301170WA, CAALFM_C301680CA, CAALFM_C302030WA, CAALFM_C302620CA, CAALFM_C306050CA, CAALFM_C403320WA, CAALFM_C404130WA, CAALFM_C500280CA, CAALFM_C501290CA, CAALFM_C501490CA, CAALFM_C501960CA, CAALFM_C504620CA,
CAALFM_C600490WA, CAALFM_C602150CA, CAALFM_C603130WA, CAALFM_C603390WA, CAALFM_C700380WA, CAALFM_C701600WA, CAALFM_C701610WA, CAALFM_C704090CA, CAALFM_CR03620CA, CAALFM_CR05480WA, CAALFM_CR05970CA, CAALFM_CR08130WA, CAALFM_CR09590WA, CAALFM_CR10760CA, COX11, COX15, HEM14, HSP60, LEU5, MDL1, MDL2, MIR1, MRS2, NUC2, OAC1,
OMA1, PET100, PET9, SHE9, TIM9, YME1

Further genes annotated to more specific terms (23):
- AFG3 (AAA family ATPase)
- CAALFM_C100460WA (uncharacterized protein)
- CAALFM_C105490CA (uncharacterized protein)
- CAALFM_C111760CA (uncharacterized protein)
- CAALFM_C200700WA (m-AAA protease subunit)
- CAALFM_CR03530WA (uncharacterized protein)
- CAALFM_CR03860CA (uncharacterized protein)
- CAALFM_CR07370WA (uncharacterized protein)
- IMP1 (endopeptidase catalytic subunit)
- IMP2 (endopeptidase catalytic subunit)
- MDJ2 (Mdj2p)
- MGE1 (Mge1p)
- PAM16 (import motor complex subunit)
- PAM17 (Pam17p)
- PAM18 (Pam18p)
- TIM10 (protein transporter)
- TIM12 (Tim12p)
- TIM17 (protein transporter)
- TIM21 (Tim21p)
- TIM22 (translocation channel protein)
- TIM23 (protein transporter)
- TIM44 (protein translocase subunit)
- TIM50 (protein translocase subunit)
